Organism: Homo sapiens
Source: Gene Ontology annotations
Aspect: biological process
Evidence codes: IDA direct assay; IEA electronic annotation; IEP expression pattern; IMP mutant phenotype

Genes annotated directly (7):
- BCL2 (BCL2 apoptosis regulator): involved in, IDA PMID:11264898
- HAMP (hepcidin antimicrobial peptide): involved in, IMP PMID:12469120
- SLC11A2 (solute carrier family 11 member 2): involved in, IEP PMID:12209011; IEP PMID:12734107; IEP PMID:15792797; IEP PMID:17109629; 1 more
- HIF1A (hypoxia inducible factor 1 subunit alpha): involved in, IEP PMID:28296633
- HFE: involved in, IMP PMID:21173098
- TFR2 (transferrin receptor 2): involved in, IMP PMID:21173098
- FXN (frataxin): involved in, IMP PMID:18424449

Genes annotated directly: involved in, IEA (12):
- CPOX (coproporphyrinogen oxidase)
- DRD2 (dopamine receptor D2)
- CCND1 (cyclin D1)
- Homo sapiens (human) HSALNT0398424
- Homo sapiens (human) HSALNT0398423
- SLC6A3 (solute carrier family 6 member 3)
- TFF1 (trefoil factor 1)
- BMP6 (bone morphogenetic protein 6)
- TFRC (transferrin receptor)
- ABAT (4-aminobutyrate aminotransferase)
- ALAD (aminolevulinate dehydratase)
- MDM2 (MDM2 proto-oncogene)

Shown not to apply (1):
- SLC11A2 : involved in, IEP PMID:15792797

Complexes and other annotated entities (11):
- non-protein coding lnc-RAB3IL1-2:1: involved in, IEA
- HSALNT0263662: involved in, IEA
- HSALNT0409001: involved in, IEA
- HSALNT0409000: involved in, IEA
- novel transcript: involved in, IEA
- HSALNT0178631: involved in, IEA
- HSALNT0261239: involved in, IEA
- novel transcript, antisense to BAX and FTL: involved in, IEA
- non-coding RNA: involved in, IEA
- non-protein coding lnc-SLC40A1-3:2: involved in, IEA
- ATOH7 (atonal bHLH transcription factor 7): involved in, IEA

Further genes annotated to more specific terms (14):
ATG5 SNCA TF TFAP2A ACO1 G6PD PDX1 B2M SLC25A39 CCNB1 CYP1A1 MAP1LC3A BECN1 LCN2

GO term: response to iron ion
Any process that results in a change in state or activity of a cell or an organism (in terms of movement, secretion, enzyme production, gene expression, etc.) as a result of an iron ion stimulus.
Identifier: GO:0010039
Synonyms: response to iron
Parent terms: is a response to metal ion
Child terms with annotated genes: response to iron(II) ion (7); response to iron(III) ion (3); cellular response to iron ion (8)
